# attachment of meiotic spindle microtubules to meiosis II kinetochore

Organism: Schizosaccharomyces pombe
Source: Gene Ontology annotations
Aspect: biological process
Evidence codes: IMP mutant phenotype

The cellular process in which spindle microtubules become physically associated with the proteins making up the kinetochore complex in meiosis II. During meiosis II sister kinetochores are situated facing opposite spindle poles and bipolar attachment of the sister chromosomes to the spindle occurs.

Genes annotated directly (2):
- pds5 (sister chromatid cohesion factor Pds5): involved in, IMP PMID:28343969
- hrk1 (haspin-like kinase Hrk1): involved in, IMP PMID:28343969

Identifier: GO:0051456
Parent terms: is a attachment of meiotic spindle microtubules to kinetochore; part of meiotic metaphase II chromosome alignment
